abnormal mitosis
Mus musculus (genes given as human orthologs), Harmonizome dataset MPO Gene-Phenotype Associations

anomaly in the process of cell division including both division of the nucleus (karyokinesis) and the cytoplasm (cytokinesis) (Mammalian Phenotype Ontology, MP_0004046)

Link: http://www.informatics.jax.org/searches/Phat.cgi?id=MP:0004046
Set type: phenotype
Association: gene-phenotype associations from phenotyping studies of knockout mice
Measurement: association by various assays depending on phenotype

Genes (89):
ATR, AURKA, AURKB, B4GALT1, BIRC5, BRAP, BRCA1, BRCA2, BTRC, BUB1, BUB1B, BUB3, CD79A, CDC20, CDC25A, CDCA8, CDK5RAP2, CENPA, CENPC, CENPE, CHFR, CIMAP3, CPAP, CTNND1, DICER1,
DIDO1, DNA2, E4F1, EDNRB, EGR1, EIF6, ESCO2, EYA1, FANCM, FBXO5, FZR1, GADD45A, GFI1, GMNN, HAT1, KAT8, KIF18A, KIF20B, LATS1, LATS2, LIG3, LMNA, MAD1L1, MAD2L1, MAGOH,
MASTL, MCPH1, MIF, MIS18A, MRE11, NEK7, NUSAP1, PARP1, PARP2, PAX3, PAXIP1, PDS5A, PDS5B, PKHD1, PLK1, PLK4, PRICKLE1, PRIMPOL, RAE1, RB1, RECQL, RECQL5, RGPD1, RIF1, RTEL1,
SIRT1, SIRT2, SMARCA1, SPART, STAG1, TACC3, TADA3, TDP2, TPX2, TSG101, TTYH1, TUBG1, USP44, YWHAE
